# CCRN4L

Organism: Homo sapiens
Source: miEAA, NPInter mature

microRNAs (5):
hsa-miR-4253, hsa-miR-924, hsa-miR-203a-3p, hsa-miR-875-3p, hsa-miR-4294
